Organism: Homo sapiens
Source: miEAA, miRTarBase mature

microRNAs (19):
hsa-miR-5693, hsa-miR-6879-3p, hsa-miR-376a-3p, hsa-miR-891a-3p, hsa-miR-5698, hsa-miR-6773-3p, hsa-miR-3135b, hsa-miR-122-5p, hsa-miR-564, hsa-miR-376b-3p, hsa-miR-504-3p, hsa-miR-3976, hsa-miR-6499-3p, hsa-miR-3652, hsa-miR-6760-3p, hsa-miR-143-5p, hsa-miR-4430, hsa-miR-500b-3p, hsa-miR-335-3p

microRNA set: C4orf19
